Set: MP_INCREASED_COPING_RESPONSE
Species: Mus musculus
Database: MSigDB 2026.2.Mm, Mammalian Phenotype Ontology
Description: enhanced ability to respond productively to a stressful situation
Exact source: MP:0003063

Members (36):
- Tac1 (tachykinin 1)
- Pde1b (phosphodiesterase 1B, Ca2+-calmodulin dependent)
- Fgf13 (fibroblast growth factor 13)
- Gad2 (glutamic acid decarboxylase 2)
- Htr2c (5-hydroxytryptamine (serotonin) receptor 2C)
- P2rx7 (purinergic receptor P2X, ligand-gated ion channel, 7)
- Pitx3 (paired-like homeodomain transcription factor 3)
- Uchl1 (ubiquitin carboxy-terminal hydrolase L1)
- Arhgef10 (Rho guanine nucleotide exchange factor 10)
- Slc12a6 (solute carrier family 12, member 6)
- Cer1 (cerberus 1, DAN family BMP antagonist)
- Oprm1 (opioid receptor, mu 1)
- Lrtm2 (leucine-rich repeats and transmembrane domains 2)
- Dgkh (diacylglycerol kinase, eta)
- Ppp1r9b (protein phosphatase 1, regulatory subunit 9B)
- Grin2b (glutamate receptor, ionotropic, NMDA2B (epsilon 2))
- Tafa2 (TAFA chemokine like family member 2)
- St3gal4 (ST3 beta-galactoside alpha-2,3-sialyltransferase 4)
- Adra2c (adrenergic receptor, alpha 2c)
- Slitrk2 (SLIT and NTRK-like family, member 2)
- Zfp521 (zinc finger protein 521)
- Wfs1 (wolframin ER transmembrane glycoprotein)
- Pianp (PILR alpha associated neural protein)
- Adgrb2 (adhesion G protein-coupled receptor B2)
- Garem2 (GRB2 associated regulator of MAPK1 subtype 2)
- Pcdh17 (protocadherin 17)
- Dntt (deoxynucleotidyltransferase, terminal)
- Rnf180 (ring finger protein 180)
- Ncald (neurocalcin delta)
- Lmtk3 (lemur tyrosine kinase 3)
- Phf8 (PHD finger protein 8)
- Zzef1 (zinc finger, ZZ-type with EF hand domain 1)
- Hdac4 (histone deacetylase 4)
- Gnpat (glyceronephosphate O-acyltransferase)
- Chst3 (carbohydrate sulfotransferase 3)
- Nos1 (nitric oxide synthase 1, neuronal)
